Organism: Homo sapiens
Source: Enrichr library DisGeNET
Set type: genes associated with a disease
Resource: https://www.disgenet.org

Genes (93):
SEPTIN9, APC, AQP1, AR, ASCC1, BAX, BCL2, BCL2L11, BRAF, CALR, CASP3, CAST, CBX5, CD40, CD40LG, CD70, CDK2, CFTR, CLU, CLUH, CREBBP, DIABLO, EGFR, EIF4E, EPHB2,
FN1, FOSB, GADD45B, GATA1, GNAS, H4C1, H4C11, H4C12, H4C13, H4C14, H4C15, H4C16, H4C2, H4C3, H4C4, H4C5, H4C6, H4C8, H4C9, HDAC2, HSPB1, IFNA13, IRAK1, JUN, JUNB,
JUND, KRAS, KRT7, LHCGR, MAPK8, MCM7, MGMT, MIR127, MIR21, MLH1, MUC2, MUC5AC, MYO18B, NFKB1, NSD1, OPN1LW, PAG1, PCBP4, PCNA, PIK3CA, PRDX2, PTCH1, PTGS1, PTGS2, RUNX3,
SERPINE1, SLIT2, SMN2, SNRPN, SNURF, SOX2, SOX4, SRC, STMN1, TCF4, TFPI, TP53, TRIM21, UHRF1, ULBP1, VDR, VIM, XPO1

Gene list: Traditional Serrated Adenoma
